Disease: developmental and epileptic encephalopathy 35
Species: Xenopus tropicalis
Database: Alliance of Genome Resources disease annotations
Description: A developmental and epileptic encephalopathy characterized by seizure onset in the first months of life, absence of normal development and absence of myelination of early neurological structures that has material basis in homozygous or compound heterozygous mutation in the ITPA gene on chromosome 20p13.
Identifier: DOID:0080458
Synonyms: DEE35; early infantile epileptic encephalopathy 35; EIEE35; ITPA-related encephalopathy
Parent terms: is a early infantile epileptic encephalopathy; is a autosomal recessive disease; is a developmental and epileptic encephalopathy
Evidence codes: IEA electronic annotation

Associated genes (1):
- itpa (inosine triphosphatase): implicated via orthology, IEA based on ITPA (Hsa)
